Organism: Homo sapiens
Source: Harmonizome dataset Pathway Commons Protein-Protein Interactions
Set type: interacting protein
Association: protein-protein associations from low-throughput or high-throughput protein-protein interaction data
Measurement: association by data aggregation

Genes (621):
ABCE1, ACADM, ACLY, ACOX1, ACSL5, ACTA1, ACTA2, ACTB, ACTBL2, ACTG1, ACTN1, ACTR1B, AFG3L2, AGL, AGO1, AGO2, AHCY, AHCYL1, AHCYL2, AHNAK, AIFM1, ALB, ALDH16A1, ALDH2, ALDH3A2,
ALDH8A1, ALDH9A1, ALDOC, ALYREF, AMPD1, ANK2, ANXA1, ANXA2, ANXA4, ANXA7, AP1G2, AP2M1, AP3B1, APOBEC3B, ARF1, ASPRV1, ATG3, ATG4B, ATG7, ATP2A2, ATP5F1A, ATP5F1B, ATP5F1C, ATP5MG, ATP5PO,
ATP6AP1, ATP6AP2, BCKDHA, BRIX1, BUB3, C18orf32, C1QBP, CAD, CALML3, CALR, CAMK2G, CAND1, CANX, CAPZB, CARM1, CAT, CBR3, CCT2, CCT3, CCT4, CCT5, CCT8, CDC5L, CDK2, CDK4,
CDSN, CFL1, CIRBP, CKAP5, CLIC1, CLTC, CLTCL1, CNP, COPE, COPG1, COPG2, COPS5, COQ8A, COX6C, COXFA4, CPSF6, CRKL, CSTB, CTPS1, CTSA, CTSD, CUL3, CYFIP1, CYFIP2, CYP2C8,
CYP4Z2P, DAZAP1, DCAF1, DCD, DDB1, DDOST, DDX1, DDX17, DDX21, DDX3X, DDX5, DGAT2L7P, DHX15, DHX16, DHX30, DHX9, DIAPH1, DIS3, DLAT, DLD, DNAJA1, DNAJB1, DNAJB6, DNAJC10, DOK1,
DPM3, DSC1, DSC2, DSG1, DSP, DUT, ECH1, EEF1A1, EEF1A2, EEF1B2, EEF1G, EEF2, EFTUD2, EIF3L, EIF4A1, EIF5A, EIF5A2, ELAVL1, ENO1, ENO2, EPDR1, EPPK1, ERCC1, ERCC4, EWSR1,
EXOSC9, EZR, F7, FABP5, FAM91A1, FARSA, FASN, FBXW11, FLCN, FLG, FLG2, FLNA, FLNB, FNIP1, FTSJ3, FUS, G3BP1, GABARAP, GABARAPL1, GABARAPL2, GAPDH, GART, GCH1, GFAP, GPC6,
GRWD1, GSN, GSTP1, GTF2I, GYG1, GYS1, H1-10, H1-2, H2AC19, H2AC4, H2BC13, H2BC21, H2BC3, H4C6, HACD3, HADHA, HADHB, HELLS, HK1, HNRNPA1, HNRNPA2B1, HNRNPA3, HNRNPAB, HNRNPC, HNRNPD,
HNRNPDL, HNRNPF, HNRNPH1, HNRNPH2, HNRNPH3, HNRNPK, HNRNPL, HNRNPM, HNRNPR, HNRNPU, HNRNPUL1, HP, HPRT1, HSD17B10, HSD17B4, HSP90AA1, HSP90AA2P, HSP90AB1, HSP90B1, HSPA1B, HSPA1L, HSPA4, HSPA5, HSPA6, HSPA7,
HSPA8, HSPA9, HSPB1, HSPD1, HSPE1, HSPH1, IGF2BP1, IGF2BP3, IGHA1, IGHG2, IGHM, IGKC, IGKV1-5, IGLC1, ILF2, ILF3, IMPDH2, IPO5, IPO7, IQGAP3, JUP, KARS1, KBTBD6, KEAP1, KHSRP,
KIF2A, KPNA1, KPNA3, KPNA4, KPNB1, KRT1, KRT10, KRT13, KRT14, KRT16, KRT17, KRT2, KRT24, KRT3, KRT4, KRT5, KRT6A, KRT6B, KRT6C, KRT75, KRT76, KRT77, KRT82, KRT9, KYAT3,
LAS1L, LBR, LDHA, LDHAL6A, LDHB, LEMD2, LETM2, LGALS3BP, LGALS7B, LGMN, LMNA, LRRC47, LRRK2, LSM2, LYAR, LYZ, MAGED1, MAGED2, MATR3, MCM3, MCM5, MDH2, MIF, MKLN1, MMS19,
MOGS, MOV10, MSH2, MSH5, MTHFD1, MTHFD2, MYBBP1A, MYH11, MYH9, MYL1, MYL6, MYO1B, MYO1C, MYO1D, NACA, NAP1L1, NAT1, NBR1, NCAPD3, NCLN, NCOA7, NDUFB4, NEDD4, NEK9, NIF3L1,
NIPSNAP1, NIPSNAP2, NME1, NOMO2, NPM1, NSMAF, NTPCR, NUCLEOLIN, NUDT1, NUDT21, NUP107, NUP133, NUP153, NUP160, NUP210, NUP214, NUP50, NUP88, NXF1, PABPC1, PABPC4, PABPN1, PAICS, PBRM1, PCBD1,
PCBP1, PCBP2, PCNA, PDIA3, PDIA6, PFKP, PFN1, PFN2, PGAM2, PGAM5, PGK1, PGM3, PHB1, PHGDH, PHLPP1, PIP, PKM, PKP1, PLEC, PLK1, PLOD1, PLOD3, PLS3, POF1B, POLD1,
POLR2A, PPIA, PPP2CA, PPP2R1A, PPP2R2B, PPP2R3A, PPP4C, PRDX1, PRDX2, PRDX3, PRDX4, PRDX6, PRKCI, PRKDC, PRMT1, PRMT5, PRPF19, PRPF38B, PRPF39, PRPF6, PRPH, PRRC2C, PSMA6, PSMB1, PSMB2,
PSMB5, PSMC3, PSMC6, PSMD2, PSMD5, PSMD6, PTBP1, PTCD3, PTGS2, PWP1, PYCR1, PYGB, QPCT, RAB15, RAB1A, RAB33B, RAB39A, RAB7A, RACK1, RAD21, RANBP6, RANBP9, RANGAP1, RBBP4, RBBP6,
RBM14, RBM34, RBM39, RBMXL2, RCBTB1, RCC2, RCN2, RDX, RO60, RPL10A, RPL10L, RPL11, RPL12, RPL13, RPL13A, RPL14, RPL15, RPL18, RPL19, RPL21, RPL22, RPL23, RPL23A, RPL24, RPL27,
RPL3, RPL30, RPL31, RPL36, RPL4, RPL5, RPL6, RPL7A, RPL8, RPLP0, RPLP1, RPLP2, RPN1, RPS10, RPS11, RPS13, RPS14, RPS15A, RPS16, RPS17, RPS18, RPS19, RPS2, RPS20, RPS23,
RPS24, RPS27, RPS3, RPS3A, RPS4X, RPS4Y1, RPS5, RPS6, RPS7, RPS8, RPS9, RPTN, RSL1D1, RTCB, RUVBL2, S100A11, S100A16, S100A7, S100A8, S100A9, SAMHD1, SDHA, SDHB, SEC23A, SEC24A,
SEC24B, SEC24C, SENP3, SERBP1, SERPINA1, SERPINB13, SERPINB2, SERPINB3, SERPINB4, SERPINB5, SF3B2, SF3B3, SFN, SFPQ, SFXN1, SLC25A1, SLC25A11, SLC25A13, SLC25A22, SLC25A3, SLC25A4, SLC25A5, SLC25A6, SLFN5, SLX4,
SLX4IP, SMAP1, SNRNP200, SNRNP70, SNRPB, SNRPC, SNRPD1, SNRPD2, SNRPD3, SNRPE, SNRPG, SPTAN1, SPTBN1, SPTLC1, SQSTM1, SRP14, SRRT, SRSF1, SRSF3, SRSF5, SRSF7, SSB, SSBP1, SSR4, STBD1,
SUPT16H, SYNCRIP, TAF15, TAGLN2, TBC1D2B, TCP1, TENM3, TEX10, TF, TFG, TGM1, TGM3, THOC1, TIA1, TIAL1, TIMM44, TIMM50, TMED10, TMEM160, TNRC6B, TOP1, TOR1AIP1, TP53, TRA2A, TRAP1,
TRIM21, TUBA1A, TUBA1C, TUBA3C, TUBA3E, TUBA4A, TUBB, TUBB1, TUBB4B, TUBG1, TUFM, TXN, U2AF2, U2SURP, UBA52, UBC, UBE2O, UBE3C, UBR5, USF2, USP1, USP4, VCL, VDAC2, VIM,
VMA21, VPS4A, VTN, WASF1, WASF2, WBP2, WDR11, WDR45B, WDR48, WDR5, WDR77, XRCC6, XRN2, YAE1, YME1L1, YTHDC2, YWHAB, YWHAE, YWHAQ, YWHAZ, ZYX

Gene set: CALML5
calmodulin-like 5. This gene encodes a novel calcium binding protein expressed in the epidermis and related to the calmodulin family of calcium binding proteins. Functional studies with recombinant protein demonstrate it does bind calcium and undergoes a conformational change when it does so. Abundant expression is detected only in reconstructed epidermis and is restricted to differentiating keratinocytes. In addition, it can associate with transglutaminase 3, shown to be a key enzyme in the terminal differentiation of keratinocytes. [provided by RefSeq, Jul 2008] (NCBI Entrez Gene Database, 51806)
Link: http://www.ncbi.nlm.nih.gov/gene/51806
